Phenotype: variegated eye pigmentation pattern
Species: Mus musculus
Database: Mouse Genome Informatics, Mammalian Phenotype annotations of single-gene genotypes
Description: an irregular and random patchwork of two or more colors in the eye
Identifier: MP:0011551
Parent terms: is a abnormal eye pigmentation

Genes whose perturbation gives this phenotype (1):
- Tyr (tyrosinase): Tyr<em3Ove>/Tyr<em3Ove>; Tyr<c>/Tyr<em3Ove>; Tyr<em5Ove>/Tyr<em5Ove>; 2 more
